Organism: Mus musculus
Source: MSigDB 2026.2.Mm, Mammalian Phenotype Ontology

Members (10):
Bdnf, Chrd, Chtop, Erbb3, Nrg1, Ntf3, Ntf5, Ntrk2, Ntrk3, Phox2a

Set: MP_SMALL_NODOSE_GANGLION
reduced size of the large group of sensory neuron cell bodies, anterior to the jugular vein, associated with the vagus nerve (tenth cranial nerve)
Exact source: MP:0001088
